# C1QBP

Organism: Homo sapiens
Source: Harmonizome dataset Pathway Commons Protein-Protein Interactions
Set type: interacting protein
Association: protein-protein associations from low-throughput or high-throughput protein-protein interaction data
Measurement: association by data aggregation

complement component 1, q subcomponent binding protein. The human complement subcomponent C1q associates with C1r and C1s in order to yield the first component of the serum complement system. The protein encoded by this gene is known to bind to the globular heads of C1q molecules and inhibit C1 activation. This protein has also been identified as the p32 subunit of pre-mRNA splicing factor SF2, as well as a hyaluronic acid-binding protein. [provided by RefSeq, Jul 2008] (NCBI Entrez Gene Database, 708)

Genes (2089):
A1CF AAK1 AAMP AARS1 AARS2 AASS ABCB7 ABCF1 ABHD12 ABLIM1 ACACA ACACB ACAD9 ACADM ACADVL ACAT1 ACLY ACOT13 ACOT8 ACOT9 ACOX1 ACTA2 ACTB ACTBL2 ACTG1
ACTG2 ACTL6A ACTN1 ACTN4 ACTR3 ADRB2 AFDN AFG3L2 AGBL1 AGK AGL AGO1 AGO2 AGO3 AHCY AHNAK AHSA1 AIFM1 AIMP1 AIMP2 AKAP1 AKAP8 AKAP8L AKR1C1 AKT1S1
ALB ALDH18A1 ALDH1B1 ALDH1L2 ALDH2 ALDH3A2 ALDH9A1 ALDOA ALDOC ALG1 ALKBH5 ALPG ALPP ALYREF AMPD1 ANAPC1 ANK2 ANKFY1 ANP32A ANP32B ANXA1 ANXA2 ANXA4 ANXA5 ANXA7
AP2A1 AP2A2 AP2B1 AP2M1 AP3D1 APC2 API5 APLF APOB APOBEC3B APOBEC3C ARAF ARCN1 ARF1 ARF4 ARF6 ARG1 ARHGAP21 ARHGEF1 ARHGEF2 ARHGEF6 ARL1 ARL2 ARL8A ARNT
ARPC3 ARPC4 ARPC5L ARR3 ARRB1 ARRB2 ASCC3 ASPH ASS1 ATAD3A ATAD3B ATG16L1 ATG3 ATG4A ATG4B ATG7 ATP1A1 ATP1A2 ATP1A3 ATP1B3 ATP2A2 ATP5F1A ATP5F1B ATP5F1C ATP5F1D
ATP5MF ATP5MG ATP5MK ATP5PB ATP5PD ATP5PF ATP5PO ATP6V1B2 ATP6V1G2 ATXN10 ATXN2L AUH AUP1 AURKB AZGP1 BAD BAG2 BAG4 BAG6 BAIAP2 BAX BCAP31 BCAR1 BCAS2 BCKDHA
BCL2L2-PABPN1 BCLAF1 BCLAF3 BCR BEND5 BMP2K BMS1 BOLA2 BRAF BRIX1 BROX BSG BUB3 BUD23 BUD31 BYSL BZW1 BZW2 C18orf32 C19orf53 C1QA C3 C8orf33 CACNA1C CACNA1D
CACNA2D2 CACNB2 CACNB3 CACYBP CAD CALD1 CALM1 CALML5 CALR CALU CAMK2D CAMSAP3 CAND1 CANX CAP1 CAPN1 CAPRIN1 CAPZA1 CAPZA2 CAPZB CARM1 CAT CAVIN1 CAVIN3 CBFB
CBR3 CBS CBX3 CCAR1 CCDC124 CCDC180 CCDC47 CCDC85C CCDC86 CCDC88C CCN1 CCNB1 CCT2 CCT3 CCT4 CCT5 CCT6A CCT7 CCT8 CDC42 CDC5L CDCA4 CDCA8 CDH1 CDIPT
CDK1 CDK13 CDK18 CDK2AP1 CDK3 CDK4 CDK7 CDKN2A CDKN2AIP CDSN CEBPA CELF1 CELF2 CEP250 CEPT1 CFL1 CGN CHCHD1 CHCHD2 CHCHD2P9 CHCHD3 CHCHD6 CHD3 CHD4 CHD6
CHERP CHLSN CHP1 CHTF18 CHTOP CHUK CIRBP CIZ1 CKAP4 CKAP5 CKB CLASP1 CLASP2 CLIC1 CLIC2 CLIC5 CLINT1 CLNS1A CLPB CLPP CLPX CLTA CLTB CLTC CLTCL1
CMAS CNBP CNN2 CNN3 CNOT1 CNP COA6 COIL COL17A1 COLGALT1 COMT COPB1 COPE COPG1 COPG2 COPRS COPS5 COPS6 COQ8A CORO1B CORO1C COX17 COX4I1 COX5A COX6C
COXFA4 CPAP CPNE1 CPS1 CPSF1 CPSF2 CPSF6 CPSF7 CPT1A CPT2 CRKL CRTC1 CRY1 CRY2 CRYBG1 CSDE1 CSE1L CSNK1A1 CSNK1A1L CSNK2A1 CSNK2A2 CSNK2B CSTA CSTB CSTF1
CSTF2 CSTF3 CTCF CTNNA1 CTNNB1 CTNND1 CTPS1 CTSA CTSD CTTN CUL1 CUL2 CUL3 CUL4A CUL4B CUL5 CUL9 CWF19L1 CWF19L2 CYB5B CYB5R3 CYP2C8 CYP4Z2P DAB2 DAD1
DAP3 DARS1 DARS2 DAZAP1 DBN1 DBR1 DBT DCAF1 DCAF7 DCD DCUN1D1 DCXR DDA1 DDB1 DDB2 DDOST DDRGK1 DDX1 DDX17 DDX18 DDX20 DDX21 DDX23 DDX24 DDX27
DDX28 DDX39A DDX39B DDX3X DDX41 DDX46 DDX47 DDX5 DDX50 DDX52 DDX54 DDX56 DDX6 DECR1 DECR2 DENND3 DENND4A DGAT2L7P DGKE DGKZ DHCR24 DHCR7 DHRS2 DHRS7 DHRS7B
DHX15 DHX16 DHX30 DHX36 DHX57 DHX8 DHX9 DIAPH1 DICER1 DIMT1 DIS3 DKC1 DLAT DLD DLST DNAAF4 DNAJA1 DNAJA2 DNAJA3 DNAJA4 DNAJB1 DNAJB6 DNAJC10 DNAJC11 DNAJC13
DNAJC7 DNAJC9 DNM2 DOCK7 DOK1 DOK7 DPF2 DPM1 DPY30 DRG1 DSC2 DSG1 DSG4 DSP DUS3L DUT DYNC1H1 DYNC1LI1 DYNLL1 EBNA1BP2 ECH1 ECI1 ECPAS EDC4 EEF1A1
EEF1A2 EEF1B2 EEF1D EEF1E1 EEF1G EEF2 EFTUD2 EHHADH EIF2AK2 EIF2AK4 EIF2S1 EIF2S2 EIF2S3 EIF3A EIF3B EIF3C EIF3CL EIF3D EIF3E EIF3F EIF3G EIF3H EIF3I EIF3K EIF3L
EIF3M EIF4A1 EIF4B EIF4E2 EIF4EBP3 EIF4ENIF1 EIF4G1 EIF4H EIF5 EIF5A EIF5A2 EIF5B EIF6 ELAVL1 ELOB ELOC ELP1 EMD EMG1 ENO1 ENO2 EP400 EPB41 EPB41L1 EPDR1
EPHX1 EPN1 EPPK1 EPRS1 EPS15 ERAL1 ERCC3 ERH ERI1 ERLIN2 ESF1 ESPL1 ESYT1 ESYT2 ETFA EWSR1 EXOSC1 EXOSC10 EXOSC2 EXOSC3 EXOSC4 EXOSC5 EXOSC6 EXOSC7 EXOSC9
EZR F12 F2 F7 F8 FAF1 FAM110A FAM110B FAM120A FAM151B FAM162A FAM186B FAM53C FAM91A1 FANCD2 FANCE FANCI FAR1 FARS2 FARSB FASN FASTKD1 FASTKD2 FAU FBL
FBXO33 FBXO6 FBXW7 FBXW8 FCF1 FDFT1 FEN1 FERMT3 FGFBP1 FIP1L1 FKBP8 FLAD1 FLCN FLG FLG2 FLNA FLNB FLNC FLOT1 FLOT2 FMR1 FN1 FNIP1 FNTA FOXC1
FOXK1 FOXK2 FOXO3 FSCN1 FTO FTSJ3 FUBP1 FUBP3 FUS FXR1 FYCO1 FYTTD1 G3BP1 G3BP2 G6PD GAB1 GABARAP GABARAPL1 GABARAPL2 GABRB1 GADD45GIP1 GALE GANAB GAPDH GAPVD1
GAR1 GARS1 GART GCDH GCN1 GDI2 GEMIN4 GEMIN5 GFAP GGH GID8 GIGYF1 GLA GLDC GLO1 GLRX3 GLUD1 GM2A GMDS GMPPA GMPS GNAI1 GNAI2 GNAI3 GNB3
GNL2 GNL3 GPATCH4 GPC4 GPC6 GPI GRB2 GRK5 GRPEL1 GRSF1 GRWD1 GSN GSTK1 GSTO1 GSTP1 GTF2I GTF3C1 GTF3C2 GTF3C3 GTF3C4 GTF3C5 GTPBP10 GTPBP4 GUCY2F GVINP1
GYG1 GYS1 H1-0 H1-1 H1-10 H1-2 H1-3 H1-4 H1-5 H2AC1 H2AC21 H2AC4 H2AC6 H2AJ H2AZ2 H2BC11 H2BC12L H2BC13 H2BC15 H2BC17 H2BC21 H3-4 H4C6 HABP4 HACD3
HACL2 HADHA HADHB HARS2 HASPIN HAT1 HBA2 HCFC1 HCFC2 HDAC1 HDAC2 HDAC4 HDAC5 HDAC7 HDHD5 HDLBP HELLS HERC2 HEXIM1 HIGD1A HK1 HLA-B HM13 HMGA1 HMGB1
HMGB2 HNRNPA0 HNRNPA1 HNRNPA2B1 HNRNPA3 HNRNPAB HNRNPC HNRNPCL1 HNRNPD HNRNPDL HNRNPF HNRNPH1 HNRNPH2 HNRNPH3 HNRNPK HNRNPL HNRNPLL HNRNPM HNRNPR HNRNPU HNRNPUL1 HNRNPUL2 HP1BP3 HPRT1 HPSE
HRK HSCB HSD17B10 HSD17B12 HSD17B4 HSD17B8 HSDL2 HSP90AA1 HSP90AA2P HSP90AB1 HSP90AB2P HSP90B1 HSPA1B HSPA1L HSPA4 HSPA4L HSPA5 HSPA6 HSPA7 HSPA8 HSPA9 HSPB1 HSPBP1 HSPD1 HSPE1
HSPG2 HSPH1 HTATSF1 HUWE1 HYOU1 IARS1 IDH3A IDH3B IDH3G IDI1 IFI16 IGF2BP1 IGF2BP2 IGF2BP3 IGF2R IGHG2 IGHM IGKV1-5 IKBKB ILF2 ILF3 ILK IMMT IMP3 IMPDH2
INF2 INTS3 IPO13 IPO4 IPO5 IPO7 IPO8 IPO9 IQCB1 IQGAP1 IQGAP2 IQGAP3 IQSEC1 IRAK1 IRGQ IRS2 IRS4 ISCA1 ITCH ITGA4 ITGA5 ITGAV ITGB1 JUN JUP
KANK2 KARS1 KBTBD6 KCNAB1 KCNH2 KCTD12 KDM1A KEAP1 KHDRBS1 KHSRP KIDINS220 KIF1B KIF1C KIF23 KIF5B KLC1 KLC2 KLC3 KLC4 KLHL12 KLKB1 KNG1 KPNA1 KPNA2 KPNA4
KPNA6 KPNB1 KRT1 KRT10 KRT13 KRT14 KRT16 KRT17 KRT18 KRT2 KRT24 KRT27 KRT3 KRT31 KRT32 KRT33B KRT35 KRT4 KRT5 KRT6A KRT6B KRT6C KRT71 KRT75 KRT76
KRT77 KRT78 KRT8 KRT80 KRT81 KRT82 KRT85 KRT9 KRTCAP2 KSR1 KYAT3 LAD1 LAMA5 LAMP1 LANCL1 LARP1 LARP4 LARP7 LARS1 LASP1 LBR LCP1 LDHA LDHB LEO1
LETM1 LETM2 LGALS1 LGALS3BP LGALS7B LGMN LGSN LIG3 LIMA1 LIN28B LIN7A LIN7C LLGL1 LLGL2 LMAN1 LMAN2 LMNA LMNB1 LMO7 LONP1 LRBA LRPPRC LRRC15 LRRC4 LRRC47
LRRC59 LSG1 LSM12 LSM14A LSM2 LSM3 LSM6 LSM7 LSR LTV1 LUC7L2 LYAR LYPLAL1 LYZ M6PR MACF1 MAD2L1 MAGED2 MAGT1 MAIP1 MALSU1 MAMDC2 MAP1A MAP1B MAP1LC3A
MAP1LC3B MAP1S MAP3K14 MAP3K2 MAP3K3 MAP4 MAP7 MAP7D1 MAPK1 MAPK3 MAPKAP1 MAPRE1 MARCKS MARK2 MARK3 MARS1 MAST2 MAST3 MAT2A MATR3 MAVS MAX MBL2 MCAT MCC
MCCC1 MCCC2 MCM2 MCM3 MCM4 MCM5 MCM6 MCM7 MCU MDH2 MDN1 ME2 MED1 METTL17 MGME1 MICOS10 MICU1 MICU2 MIF MISP MKI67 MLF2 MLLT11 MMAB MMP14
MMP2 MMS19 MMUT MOB1A MOGS MOV10 MPG MPHOSPH10 MPP1 MPP2 MRM1 MRM3 MRPL1 MRPL10 MRPL11 MRPL12 MRPL13 MRPL14 MRPL15 MRPL16 MRPL17 MRPL18 MRPL19 MRPL2 MRPL20
MRPL21 MRPL22 MRPL23 MRPL24 MRPL27 MRPL28 MRPL3 MRPL32 MRPL37 MRPL38 MRPL39 MRPL4 MRPL40 MRPL41 MRPL43 MRPL44 MRPL45 MRPL46 MRPL47 MRPL48 MRPL49 MRPL50 MRPL51 MRPL53 MRPL54
MRPL55 MRPL58 MRPL9 MRPS10 MRPS11 MRPS12 MRPS14 MRPS15 MRPS16 MRPS17 MRPS18A MRPS18B MRPS18C MRPS2 MRPS21 MRPS22 MRPS23 MRPS24 MRPS25 MRPS26 MRPS27 MRPS28 MRPS30 MRPS31 MRPS34
MRPS35 MRPS5 MRPS6 MRPS7 MRPS9 MRRF MRTO4 MSH2 MSH3 MSH6 MSN MTA2 MTAP MTDH MTFMT MTG1 MTHFD1 MTHFD1L MTIF2 MTPAP MTPN MTRES1 MTREX MYBBP1A MYC
MYCBP MYCBP2 MYH10 MYH9 MYL12A MYL12B MYL4 MYL6 MYO1B MYO1C MYO5C MYO9A MYO9B NAA10 NAA15 NAA38 NACA NACA4P NADK NAP1L1 NAP1L4 NAPA NAPG NARS1 NARS2
NASP NAT10 NBR1 NCAPD2 NCAPD3 NCBP1 NCOA5 NCOA7 NDUFA13 NDUFA2 NDUFA5 NDUFA8 NDUFA9 NDUFAF3 NDUFAF4 NDUFS1 NDUFS2 NDUFS3 NDUFS7 NDUFS8 NDUFV1 NDUFV2 NECAP2 NEDD4 NEDD8
NEK1 NEK9 NELFB NELFE NFKB1 NFKBIE NFYB NGRN NHP2 NIF3L1 NIP7 NIPSNAP1 NIPSNAP2 NKRF NKTR NME1 NME2P1 NME4 NOA1 NOC2L NOC3L NOC4L NOLC1 NOM1 NOMO3
NONO NOP10 NOP14 NOP16 NOP2 NOP53 NOP56 NOP58 NOP9 NOS2 NPM1 NQO2 NRF1 NSMAF NSUN2 NSUN4 NUCLEOLIN NUDT1 NUDT16L1 NUDT21 NUFIP1 NUFIP2 NUP107 NUP133 NUP153
NUP155 NUP205 NUP210 NUP214 NUP88 NUP93 NUSAP1 NXF1 OAT OBSL1 OGT OLA1 OSBPL3 OSBPL8 OTOP2 OXA1L P4HA1 P4HB PA2G4 PABPC1 PABPC3 PABPC4 PABPN1 PACS1 PAFAH1B2
PAICS PAIP2 PAK4 PARD3 PARN PARP1 PARS2 PATL1 PC PCBD1 PCBP1 PCBP2 PCBP3 PCCA PCCB PCK1 PCMT1 PCNA PCYOX1 PDAP1 PDCD10 PDCD5 PDCD6 PDCD6IP PDHB
PDIA3 PDIA6 PDK3 PDLIM5 PDS5A PDXK PDZD11 PEBP1 PECR PEF1 PEG10 PELO PELP1 PER1 PER2 PES1 PFKFB2 PFKFB3 PFKL PFKP PFN1 PFN2 PGAM2 PGAM5 PGGT1B
PGK1 PGRMC1 PGRMC2 PHB1 PHB2 PHF5A PHGDH PI4KA PICALM PINX1 PIP PIPOX PKM PKP1 PKP2 PKP3 PLCD3 PLEC PLK1 PLOD1 PLOD3 PLRG1 PLS3 PMPCA PMPCB
PNKD PNN PNO1 PNPLA6 PNPT1 POF1B POFUT2 POGK POLD1 POLD3 POLDIP2 POLDIP3 POLE POLR1A POLR1B POLR1C POLR1F POLR1G POLR2A POLR2B POLR2C POLR2D POLR2E POLR2H POLR2I
POLR3C POLRMT POP1 POTEKP PPA1 PPIA PPID PPIF PPIG PPIL4 PPM1A PPM1B PPP1CA PPP1CB PPP1CC PPP1R10 PPP1R12A PPP2CA PPP2CB PPP2R1A PPP2R1B PPP2R2B PPP2R5A PPP2R5C PPP2R5E
PPP3CB PPP4C PPP6C PPT1 PRCP PRDX1 PRDX2 PRDX3 PRDX4 PRDX5 PRDX6 PRH2 PRKAA1 PRKAG1 PRKAR2A PRKCA PRKCB PRKCD PRKCI PRKCZ PRKD1 PRKDC PRKN PRMT1 PRMT5
PRORP PRPF19 PRPF3 PRPF31 PRPF38B PRPF39 PRPF4 PRPF40A PRPF6 PRPF8 PRPH PRPS2 PRRC2A PRRC2C PRSS1 PSAP PSD4 PSMA1 PSMA2 PSMA3 PSMA4 PSMA5 PSMA6 PSMA7 PSMB1
PSMB2 PSMB3 PSMB4 PSMB5 PSMC1 PSMC2 PSMC3 PSMC4 PSMC6 PSMD11 PSMD13 PSMD2 PSMD3 PSMD4 PSMD6 PSME3 PSME4 PSMG1 PSMG2 PSPC1 PTBP1 PTBP3 PTCD1 PTCD3 PTGES2
PTGES3 PTMS PTPN14 PTRH2 PTTG1 PUF60 PUM3 PURA PUS1 PUSL1 PWP1 PYCR2 PYCR3 PYGL PYGM QARS QKI QPCT R3HCC1 RAB10 RAB11A RAB11B RAB11FIP1 RAB11FIP2 RAB11FIP5
RAB14 RAB15 RAB1A RAB1B RAB21 RAB33B RAB35 RAB39A RAB3GAP2 RAB5C RAB6A RAB7A RABEP1 RAC1 RACK1 RAD21 RAD23A RAE1 RAF1 RALY RALYL RAN RANBP1 RANBP2 RANBP6
RANBP9 RANGAP1 RAP1B RAP2B RARS1 RARS2 RASSF1 RASSF2 RASSF5 RASSF8 RBAK RBBP4 RBBP6 RBFA RBM10 RBM12 RBM12B RBM14 RBM15 RBM15B RBM17 RBM19 RBM22 RBM25 RBM26
RBM27 RBM28 RBM3 RBM34 RBM39 RBM4 RBM42 RBM4B RBM7 RBMX RBMXL2 RCBTB1 RCC1 RCC1L RCC2 RCN1 RCN2 RDX RECQL RECQL4 REEP1 REL RELB RFC1 RFC2
RFC3 RFC4 RFC5 RFT1 RIBC2 RIPK3 RNASEH1 RNF2 RNF41 RNGTT RNH1 RNMT RNPS1 RO60 RPA1 RPA2 RPF2 RPL10 RPL10A RPL10L RPL11 RPL12 RPL13 RPL13A RPL14
RPL15 RPL17 RPL18 RPL18A RPL19 RPL21 RPL22 RPL23 RPL23A RPL24 RPL26 RPL26L1 RPL27 RPL27A RPL28 RPL29 RPL3 RPL30 RPL31 RPL32 RPL34 RPL35 RPL35A RPL36 RPL36A
RPL37 RPL37A RPL38 RPL4 RPL5 RPL6 RPL7 RPL7A RPL7L1 RPL8 RPLP0 RPLP1 RPLP2 RPN1 RPN2 RPP30 RPP38 RPS10 RPS11 RPS12 RPS13 RPS14 RPS15 RPS15A RPS16
RPS17 RPS18 RPS19 RPS19BP1 RPS2 RPS20 RPS23 RPS24 RPS25 RPS26 RPS27 RPS27L RPS28 RPS29 RPS3 RPS3A RPS4X RPS4Y1 RPS4Y2 RPS5 RPS6 RPS7 RPS8 RPS9 RPSA
RPTN RPUSD3 RPUSD4 RRP1 RRP12 RRP9 RRS1 RSL1D1 RSU1 RTCA RTCB RTRAF RUVBL1 RUVBL2 S100A10 S100A11 S100A16 S100A7 S100A8 S100A9 SACK1H SACM1L SAFB SAFB2 SAG
SAMHD1 SAMM50 SAR1A SARS1 SARS2 SART1 SART3 SCAMP3 SCO2 SCRIB SCYL2 SDAD1 SDC3 SDF4 SDHA SDHB SEC22B SEC23A SEC23B SEC24A SEC24B SEC24C SEC31B SEC61A1 SEC61B
SEPSECS SEPTIN2 SEPTIN7 SEPTIN9 SERBP1 SERPINB12 SERPINB13 SERPINB2 SERPINB3 SERPINB4 SERPINC1 SERPINH1 SERTAD4 SET SF1 SF3A1 SF3A2 SF3A3 SF3B1 SF3B2 SF3B3 SF3B4 SF3B5 SFN SFPQ
SFXN1 SGO2 SGPL1 SGSH SHMT1 SHMT2 SHOC2 SHROOM2 SIK2 SIPA1 SIRT1 SKA1 SKA2 SKA3 SKIC3 SKIC8 SKP1 SLC16A1 SLC1A3 SLC1A5 SLC25A1 SLC25A10 SLC25A11 SLC25A12 SLC25A13
SLC25A18 SLC25A3 SLC25A4 SLC25A5 SLC25A6 SLC27A2 SLC37A4 SLC3A2 SLC7A9 SLIRP SLIT2 SLK SLTM SMAD6 SMAP2 SMARCA4 SMARCA5 SMARCAL1 SMARCB1 SMARCC1 SMARCC2 SMC1A SMC2 SMC3 SMC4
SMCHD1 SMURF2 SNAP23 SND1 SNRNP200 SNRNP27 SNRNP70 SNRPA SNRPA1 SNRPB SNRPB2 SNRPC SNRPD1 SNRPD2 SNRPD3 SNRPE SNRPF SNRPG SNRPN SNU13 SNX24 SOX15 SOX2 SPATS2L SPECC1
SPIN1 SPIN3 SPINDOC SPTAN1 SPTBN1 SPTLC1 SQOR SQSTM1 SREK1 SRGAP2 SRI SRP14 SRP9 SRPK1 SRPK3 SRPRA SRPRB SRPX SRRM2 SRRT SRSF1 SRSF10 SRSF11 SRSF2 SRSF3
SRSF4 SRSF5 SRSF6 SRSF7 SRSF9 SSB SSBP1 SSR1 SSR3 SSR4 SSRP1 ST13 STAT2 STAT3 STAU1 STBD1 STIP1 STK3 STK38 STK4 STOM STOML2 STON2 STOX2 STRAP
STRBP STUB1 STX4 STXBP3 SUB1 SUCLA2 SUCLG1 SUGP2 SUMO3 SUPT16H SUPT4H1 SUPT5H SUPV3L1 SUZ12 SV2A SYNCRIP SYNE1 SYNGR1 SYNJ2BP TAB1 TAB2 TAB3 TAF15 TAGLN2 TARBP2
TARDBP TARS1 TARS2 TASOR2 TBC1D1 TBC1D15 TBC1D2B TBC1D4 TCEAL1 TCF3 TCOF1 TCP1 TDRD5 TECR TEFM TENM3 TEX10 TF TFAM TFB1M TFB2M TFG TFRC TGM1 TGM2
TGM3 TGS1 THBS1 THNSL1 THOC6 THRAP3 TIA1 TIAL1 TIAM1 TICAM2 TIMM10 TIMM21 TIMM23 TIMM50 TJP1 TK1 TKT TLN1 TM9SF2 TMC1 TMED1 TMED10 TMED2 TMED7 TMED9
TMEM109 TMEM160 TMEM205 TMEM214 TMEM33 TMLHE TMOD3 TMPO TMX1 TNFRSF1A TNFRSF1B TNPO2 TNPO3 TNRC6B TNS2 TOE1 TOMM22 TOMM40 TOMM70 TOP1 TOP2A TOP3B TOX4 TP53 TP53BP2
TPI1 TPM2 TPM3 TPR TRA2A TRA2B TRADD TRAF1 TRAP1 TRIM11 TRIM21 TRIM25 TRIM28 TRIM29 TRIM41 TRIM45 TRIP11 TRMT1 TRMT10C TRMT112 TRMT1L TRMT6 TRMT61A TRPV4 TRRAP
TRUB2 TSC1 TSC2 TSFM TSLIG2 TSLIG3A TSLIG3B TSR1 TSR2 TTBK2 TTC1 TTC27 TTC9C TTLL12 TTN TUBA1A TUBA1B TUBA1C TUBA3C TUBA4A TUBA8 TUBB TUBB1 TUBB2A TUBB3
TUBB4A TUBB4B TUBB6 TUBG1 TUBGCP2 TUFM TUT4 TWNK TXN U2AF1 U2AF2 U2SURP UBA5 UBA52 UBB UBC UBE2C UBE2L3 UBE2M UBE2N UBE2O UBE3C UBL4A UBR2 UBR4
UBR5 UFL1 UHRF1 UIMC1 UNC80 UQCRC1 UQCRC2 UQCRFS1 URB1 USP10 USP11 USP15 USP34 USP39 USP7 USP8 USP9X UTP14A UTP23 UTP3 VAMP3 VAMP8 VAPA VARS2 VASP
VAT1 VCL VDAC1 VDAC2 VDAC3 VIM VPS13B VPS26A VPS28 VPS35 VSIG8 VTN WBP2 WDFY3 WDR11 WDR26 WDR43 WDR45B WDR48 WDR5 WDR62 WDR77 WRAP53 WWP1 WWP2
XAB2 XPNPEP3 XPO1 XPO5 XPOT XRCC1 XRCC5 XRCC6 XRN1 XRN2 YAE1 YARS2 YBEY YBX1 YBX2 YBX3 YES1 YLPM1 YME1L1 YTHDC2 YTHDF1 YTHDF2 YTHDF3 YWHAB YWHAE
YWHAG YWHAH YWHAQ YWHAZ ZC2HC1A ZC3H11A ZC3H14 ZC3H15 ZC3H4 ZC3HAV1 ZC3HAV1L ZCCHC3 ZCCHC8 ZFP1 ZFP36L2 ZFP91 ZFR ZMPSTE24 ZNF121 ZNF124 ZNF207 ZNF250 ZNF281 ZNF324 ZNF326
ZNF331 ZNF460 ZNF510 ZNF552 ZNF566 ZNF638 ZNF787 ZNF8 ZNG1F ZNHIT3 ZNHIT6 ZRANB2 ZW10 ZYX

Link: http://www.ncbi.nlm.nih.gov/gene/708
